low tension glaucoma
Homo sapiens, DISEASES (Jensen lab), experiments channel; confidence from 1 to 5

An open-angle glaucoma characterized by increased intrinsic resistance to aqueous outflow without known secondary causes, an anatomically narrow anterior chamber angle, or elevated intraocular pressure compared to the average population. Normal tension glaucoma has symptom progressive decreased vision and progressive loss of peripheral vision.

Identifier: DOID:13544
Synonyms: low tension glaucomas
Parent terms: is a open-angle glaucoma; is a optic nerve disease

Genes annotated directly (2):
- LRP12 (LDL receptor related protein 12): confidence 1, TIGA
- ZFPM2 (zinc finger protein, FOG family member 2): confidence 1, TIGA

Genes annotated directly: confidence 2, TIGA (4):
- CDKN2A (cyclin dependent kinase inhibitor 2A)
- CDKN2B (cyclin dependent kinase inhibitor 2B)
- DMRTA1 (DMRT like family A1)
- MTAP (methylthioadenosine phosphorylase)
